# oxidoreductase activity, acting on metal ions (GO:0016722)

Organism: Homo sapiens
Source: miEAA, GO Annotations indirect mature

microRNAs (89):
hsa-miR-4652-5p, hsa-miR-1271-3p, hsa-miR-6818-3p, hsa-miR-4740-5p, hsa-miR-4698, hsa-miR-6780a-5p, hsa-miR-550a-5p, hsa-miR-383-3p, hsa-miR-1273h-5p, hsa-miR-146b-5p, hsa-miR-8089, hsa-miR-30c-2-3p, hsa-miR-138-1-3p, hsa-miR-556-5p, hsa-miR-6811-3p, hsa-miR-3199, hsa-miR-7106-5p, hsa-miR-548c-3p, hsa-miR-1247-5p, hsa-miR-339-5p, hsa-miR-610, hsa-miR-4517, hsa-miR-8063, hsa-miR-26b-5p, hsa-miR-6883-5p,
hsa-miR-3191-3p, hsa-miR-30c-1-3p, hsa-miR-1231, hsa-miR-6732-3p, hsa-miR-1257, hsa-miR-3689c, hsa-miR-589-5p, hsa-miR-665, hsa-miR-6810-5p, hsa-miR-10a-5p, hsa-miR-4251, hsa-miR-371b-5p, hsa-miR-1277-5p, hsa-miR-3913-5p, hsa-miR-20a-5p, hsa-miR-6779-5p, hsa-miR-106b-5p, hsa-miR-5699-3p, hsa-miR-373-5p, hsa-miR-4667-5p, hsa-miR-6799-5p, hsa-miR-5583-3p, hsa-miR-146a-5p, hsa-miR-186-3p, hsa-miR-149-3p,
hsa-miR-887-5p, hsa-miR-6785-5p, hsa-miR-4728-5p, hsa-miR-637, hsa-miR-124-3p, hsa-miR-3689b-3p, hsa-miR-6514-3p, hsa-miR-593-3p, hsa-miR-519d-3p, hsa-miR-7153-5p, hsa-miR-616-5p, hsa-miR-6513-5p, hsa-miR-550a-3-5p, hsa-miR-214-5p, hsa-miR-6788-5p, hsa-miR-3689a-3p, hsa-miR-5011-5p, hsa-miR-6729-3p, hsa-miR-301a-3p, hsa-miR-4684-5p, hsa-miR-17-5p, hsa-miR-4421, hsa-miR-93-5p, hsa-miR-30b-3p, hsa-miR-10b-5p,
hsa-miR-20b-5p, hsa-miR-450a-1-3p, hsa-miR-6895-3p, hsa-miR-3144-5p, hsa-miR-8052, hsa-miR-3122, hsa-miR-4790-3p, hsa-miR-4700-5p, hsa-miR-7155-5p, hsa-miR-92a-3p, hsa-miR-487b-3p, hsa-miR-7977, hsa-miR-190a-3p, hsa-miR-21-5p
